Organism: Gallus gallus
Source: Gene Ontology annotations
Aspect: molecular function
Evidence codes: IEA electronic annotation

Genes annotated directly (2):
- DSCAM (DS cell adhesion molecule): enables, IEA
- TUBB3 (tubulin, beta 3 class III): enables, IEA

GO term: netrin receptor binding
Binding to a netrin receptor.
Identifier: GO:1990890
Parent terms: is a signaling receptor binding
